Organism: Homo sapiens
Source: HGNC gene groups

Members (2):
- PHKG1
- PHKG2

Gene group: Phosphorylase kinase catalytic subunit gamma family (PHKG)
References: PMID:9384616.
Identifier: HGNC group 3540
Parent terms: subgroup of CAMK kinase families
